# abnormality of thrombocytes

Organism: Homo sapiens
Source: Harmonizome dataset HPO Gene-Disease Associations
Set type: phenotype
Association: gene-phenotype associations by mapping disease genes to disease phenotypes
Measurement: association by data aggregation

An abnormality of platelets. (Human Phenotype Ontology, HP_0001872)

Genes (202):
A2ML1, ABCC6, ABCD4, ABCG5, ABCG8, ACAD9, ACP5, ACTN1, ADA, ADA2, ADAMTS13, AGK, ANKRD11, ANKRD26, AP3B1, APOE, ARHGAP31, ARVCF, ATRX, BRAF, BRCA2, BRIP1, BTK, CA2, CALR,
CASP10, CD19, CD36, CD40LG, CD81, CISD2, COL4A5, COMT, CR2, CTC1, CYCS, DCLRE1C, DGKE, DGUOK, DHFR, DKC1, DOCK6, DTNBP1, ELANE, EOGT, ERCC4, ERCC6L2, ESCO2, F2, F5,
FANCA, FANCB, FANCC, FANCD2, FANCE, FANCF, FANCG, FANCI, FANCL, FANCM, FARS2, FAS, FASLG, FCGR2C, FLNA, FOXP3, G6PC3, GALC, GATA1, GATA2, GBA1, GFI1B, GP1BA, GP1BB, GP6,
GP9, HIRA, HLA-B, HLCS, HOXA11, HPS1, HPS3, HPS4, HPS5, HPS6, ICOS, IFIH1, ITGA2, ITGA2B, ITGB3, ITK, IVD, JAK2, KAT6B, KCNJ1, KMT2D, KRAS, LBR, LIG4, LMBRD1,
LRBA, LYST, MASTL, MMAA, MMAB, MMACHC, MMUT, MPL, MS4A1, MVK, MYH9, NBEAL2, NBN, NFKB2, NHEJ1, NHP2, NIPBL, NOP10, NOTCH1, NRAS, NSUN2, OCLN, OCRL, P2RY12, PALB2,
PCCA, PCCB, PDGFB, PDGFRB, PEPD, PHGDH, PLAU, PMM2, PNP, PRF1, PRKCD, PSAP, PTPN11, PTPN22, RAD51C, RAF1, RAG1, RAG2, RASGRP2, RBM8A, RBPJ, RIN2, RIT1, RNASEH2A, RNASEH2C,
RPS19, RPSA, RTEL1, RUNX1, SALL4, SARS2, SBDS, SC5D, SCARB2, SCN9A, SH2B3, SH2D1A, SKIC3, SLC19A2, SLC20A2, SLC35A1, SLC46A1, SLC7A7, SLX4, SMARCAL1, SNX10, SOS1, STIM1, STING1, STT3B,
STX11, TBX1, TBXAS1, TCN2, TERC, TERT, TET2, THPO, TINF2, TMEM165, TNFRSF13B, TNFRSF13C, TNFSF11, TNFSF12, TP53, TREX1, UFD1, UROS, USB1, VIPAS39, VPS33B, VPS45, VWF, WAS, WFS1,
WIPF1, WRAP53

Link: http://compbio.charite.de/hpoweb/showterm?id=HP:0001872
